cardiocyte differentiation
Xenopus laevis, Gene Ontology annotations

The process in which a relatively unspecialized cell acquires the specialized structural and/or functional features of a cell that will form part of the cardiac organ of an individual.

Identifier: GO:0035051
Synonyms: cardiac cell differentiation; heart cell differentiation
Parent terms: is a cell differentiation; part of heart development
Child terms with annotated genes: cardioblast differentiation (2); cardiac cell development (3); cardiac muscle cell differentiation (3)
Aspect: biological process
Evidence codes: IEA electronic annotation; IMP mutant phenotype

Genes annotated directly (3):
- gata6.L (GATA binding protein 6 L homeolog): acts upstream of or within, IMP PMID:9029155
- myocd.L (myocardin L homeolog): acts upstream of or within, IEA
- myocd.S (myocardin S homeolog): acts upstream of or within, IEA

Further genes annotated to more specific terms (5):
- nrg1.L (neuregulin 1 L homeolog)
- adprhl1.S (ADP-ribosylhydrolase like 1 S homeolog)
- srf.S (serum response factor S homeolog)
- adprhl1.L (ADP-ribosylhydrolase like 1 L homeolog)
- srf.L (serum response factor L homeolog)
